regulation of fertilization
Mus musculus, Gene Ontology annotations

Any process that modulates the rate, frequency or extent of fertilization. Fertilization is the union of gametes of opposite sexes during the process of sexual reproduction to form a zygote. It involves the fusion of the gametic nuclei (karyogamy) and cytoplasm (plasmogamy).

Identifier: GO:0080154
Parent terms: is a regulation of reproductive process
Regulates: regulates fertilization
Child terms with annotated genes: negative regulation of fertilization (8); positive regulation of fertilization (6)
Aspect: biological process
Evidence codes: IMP mutant phenotype; ISS sequence or structural similarity

Genes annotated directly (5):
- Rnase10 (ribonuclease, RNase A family, 10 (non-active)): involved in, IMP PMID:22750516
- Plcb1 (phospholipase C, beta 1): involved in, IMP PMID:11464583
- Fam170b (family with sequence similarity 170, member B): involved in, IMP PMID:26179146
- Wee2 (WEE1 homolog 2 (S. pombe)): involved in, IMP PMID:29606300
- Ints13 (integrator complex subunit 13): involved in, ISS

Further genes annotated to more specific terms (14):
Park7, Cfap69, Tpst2, Plat, Zp1, Nlrp5, Adam24, Astl, Lhfpl2, Zp2, Prdm9, Ccdc87, Prss37, Myh9
